HOXB2 (homeobox B2)
Homo sapiens, ChEA3, Enrichr query co-occurrence library

Content: the 300 genes that most often appear with the factor in gene lists submitted for enrichment analysis

Co-occurring genes (299):
HOXB3, HOXB5, HOXB4, BHLHE40, HOXB6, EGR1, MEIS1, HOXA5, HOXB7, COL1A1, TGFBI, VCAN, ID3, TNC, CYP1B1, FOS, VIM, WNT5A, IGFBP3, ACTA2, TXNIP, MEIS2, NR2F2, CCN1, DLEC1,
CCND1, SPARC, IGFBP5, DDR2, GNG11, COL5A2, HOOK2, DUSP6, FOXC1, THBS1, PXDN, JUN, PHLDA1, LEF1, CCN2, AURKB, HOXC6, IER3, COL5A1, ANXA1, COL3A1, HOXA2, SERPINB8, CCL2, COL4A1,
TIMP3, HOXA3, TWIST1, PDGFRA, IRX3, CXCR4, HOXB8, CDKN1A, NCOA3, ID1, DDIT4, LGALS1, GJA1, SERPINE2, BAMBI, RGS2, GATA3, SOX9, SMIM29, HEY1, CXCL10, PRSS23, EMP1, ADM, TPM1,
GDF15, FN1, SGK1, LUM, MECOM, LRIG1, SOX4, COL4A2, TINAGL1, ACKR3, CEBPB, COL1A2, IGFBP4, PCDH7, MT2A, DHRS3, FHL2, GATD3, TAGLN, FZD2, ID2, MAFB, PLAT, SNAI2, CXXC1,
S100A4, CDH11, PRRX1, IGFBP7, NR4A2, DCN, TGFB2, IFITM1, PTP4A3, ITM2C, ARHGDIB, ARID4A, S100A6, EPHA4, ZEB2, ATF3, OLFML3, CAV1, TBX2, FST, RHOB, NRP1, GATA6, HHAT, FZD7,
MLF2, KLF4, BST2, FBN2, SERPINF1, MEF2C, ADAMTS1, NR2F1, SPRY2, PTN, ENC1, LOXL2, FLRT3, KLF2, MYC, HAND2, DUSP5, TBX3, PTGS2, EBF3, JUNB, SOCS2, SERPINE1, ARL4C, RUNX1,
CDH2, OSER1, DUSP12, FOSB, EBF1, GUCY1A1, EGR2, HOXB9, DUSP4, HOXC4, SULF1, RGS4, POSTN, SERPINH1, PLAU, IL6, DPYSL2, COL6A3, NIBAN1, ZFP36L1, GASK1B, SEMA3C, PLK2, IGFBP2, PLAUR,
EFNB2, STC2, DLK1, TNFRSF12A, PMAIP1, CADM1, EFEMP1, LOX, PRNP, TIMP1, PRICKLE1, HOXA10, CCND2, HSPB1, PCDHB16, IRX2, EPAS1, FOXF1, MYL9, HOXC8, IFITM3, SMAD7, ISG15, TM4SF1, MSX1,
ATP1B1, PXMP2, BASP1, MRTFA, HTRA1, NDRG1, MN1, CTHRC1, FSTL1, EMP3, NNMT, KRT18, G0S2, CNTN1, LPAR1, BGN, CSTB, GADD45B, SIX1, GAS1, CEMIP2, GREM1, NUAK1, BCL6, SLIT2,
MEST, CITED2, CKB, TUBB6, CPA4, CA2, RND3, CSRP2, TFPI, CRISPLD2, MMP2, RFTN1, SFRP1, FRZB, MOXD1, LGALS3BP, EGR3, FOXC2, KLF6, EFNA1, SLC16A3, FLRT2, ZNF503, HOXA4, GATA2,
PLPPR3, H19, ETS1, SOCS3, CHST15, ANKRD1, RGCC, VEGFA, CTDSP2, PKN1, ZFP36L2, HHEX, ERRFI1, HOXB1, LRRC32, ALDH1A3, JAG1, PRDM1, DPYSL3, AHNAK, BTG2, CDK6, FZD9, CXCL12, IRX5,
CEBPD, HOXA7, CD44, PBX3, ADAM19, TNFAIP2, TCF7L2, TGM2, STOM, SLC1A3, MMP9, PITX2, ADAM12, COL18A1, ZBTB16, BMP4, TFAP2A, VSIG2, PLOD2, PGF, CNRIP1, ZFHX3, INHBA, COLEC12
